Organism: Homo sapiens
Source: miEAA, miRWalk GO mature

microRNAs (29):
hsa-miR-186-5p, hsa-let-7f-5p, hsa-miR-92a-3p, hsa-miR-182-5p, hsa-miR-633, hsa-miR-1-3p, hsa-miR-16-5p, hsa-miR-1229-3p, hsa-miR-31-5p, hsa-miR-335-5p, hsa-miR-652-3p, hsa-miR-30a-5p, hsa-miR-484, hsa-miR-877-3p, hsa-miR-124-3p, hsa-miR-155-5p, hsa-miR-21-5p, hsa-miR-615-3p, hsa-miR-193b-3p, hsa-miR-196a-5p, hsa-miR-24-3p, hsa-miR-100-5p, hsa-miR-19b-3p, hsa-miR-29a-3p, hsa-miR-183-5p,
hsa-miR-18a-5p, hsa-miR-214-3p, hsa-miR-877-5p, hsa-miR-744-5p

microRNA set: GO0048642 negative regulation of skeletal muscle tissue development
